Organism: Homo sapiens
Source: miEAA, GO Annotations indirect mature

microRNAs (168):
hsa-miR-218-5p, hsa-miR-6789-3p, hsa-miR-93-5p, hsa-miR-25-3p, hsa-miR-4434, hsa-miR-4465, hsa-miR-9500, hsa-miR-582-5p, hsa-miR-363-3p, hsa-miR-7107-5p, hsa-miR-548n, hsa-miR-6727-3p, hsa-miR-20b-5p, hsa-miR-4279, hsa-miR-1304-5p, hsa-miR-4534, hsa-miR-5692a, hsa-miR-548t-5p, hsa-miR-7855-5p, hsa-miR-2276-3p, hsa-miR-3153, hsa-miR-5589-5p, hsa-miR-636, hsa-miR-143-5p, hsa-miR-4662b,
hsa-miR-1976, hsa-miR-1268a, hsa-miR-3162-5p, hsa-miR-302d-3p, hsa-miR-619-5p, hsa-miR-6750-5p, hsa-miR-3198, hsa-miR-4433a-3p, hsa-miR-32-5p, hsa-miR-17-5p, hsa-miR-4302, hsa-miR-4480, hsa-miR-4309, hsa-miR-610, hsa-miR-504-3p, hsa-miR-6840-3p, hsa-miR-9-3p, hsa-miR-3135b, hsa-miR-580-3p, hsa-miR-3652, hsa-miR-4294, hsa-miR-5693, hsa-miR-4770, hsa-miR-367-3p, hsa-miR-4677-5p,
hsa-miR-302b-3p, hsa-miR-372-3p, hsa-miR-1304-3p, hsa-miR-92b-3p, hsa-miR-134-3p, hsa-miR-5001-3p, hsa-miR-3115, hsa-miR-6499-3p, hsa-miR-6768-3p, hsa-miR-222-3p, hsa-miR-577, hsa-miR-6747-3p, hsa-miR-6741-5p, hsa-miR-5197-3p, hsa-miR-943, hsa-miR-154-5p, hsa-miR-520h, hsa-miR-4731-5p, hsa-miR-6778-3p, hsa-miR-2116-5p, hsa-miR-122-5p, hsa-miR-365a-5p, hsa-miR-7108-5p, hsa-miR-5698, hsa-miR-520e-3p,
hsa-miR-4639-3p, hsa-miR-101-3p, hsa-miR-8052, hsa-miR-548c-3p, hsa-miR-3200-5p, hsa-miR-4485-5p, hsa-miR-129-5p, hsa-miR-6787-3p, hsa-miR-655-5p, hsa-miR-520d-3p, hsa-miR-124-3p, hsa-miR-569, hsa-miR-377-5p, hsa-miR-8055, hsa-miR-8066, hsa-miR-5703, hsa-miR-4740-3p, hsa-miR-4722-3p, hsa-miR-3134, hsa-miR-302a-3p, hsa-miR-22-5p, hsa-miR-5690, hsa-miR-4516, hsa-miR-6716-5p, hsa-miR-4426,
hsa-miR-3136-3p, hsa-miR-26b-5p, hsa-miR-520g-3p, hsa-miR-548v, hsa-miR-193b-3p, hsa-miR-7155-3p, hsa-miR-6506-5p, hsa-miR-8082, hsa-miR-20a-5p, hsa-miR-4682, hsa-miR-3199, hsa-miR-221-3p, hsa-miR-143-3p, hsa-miR-4708-5p, hsa-miR-187-5p, hsa-miR-4531, hsa-miR-4326, hsa-miR-6736-3p, hsa-miR-4803, hsa-miR-520b-3p, hsa-miR-186-3p, hsa-miR-519d-3p, hsa-miR-106b-5p, hsa-miR-92a-3p, hsa-miR-4430,
hsa-miR-548az-5p, hsa-miR-1273h-3p, hsa-miR-3650, hsa-miR-373-3p, hsa-miR-26b-3p, hsa-miR-1289, hsa-miR-302c-3p, hsa-miR-1234-3p, hsa-miR-7114-5p, hsa-miR-6733-5p, hsa-miR-3148, hsa-miR-665, hsa-miR-4668-5p, hsa-miR-6794-3p, hsa-miR-6739-5p, hsa-miR-526b-3p, hsa-miR-6514-5p, hsa-miR-5089-5p, hsa-miR-4647, hsa-miR-1253, hsa-miR-520c-3p, hsa-miR-3146, hsa-miR-5094, hsa-miR-365b-5p, hsa-miR-4753-5p,
hsa-miR-520a-3p, hsa-miR-1297, hsa-miR-5697, hsa-miR-6500-3p, hsa-miR-302e, hsa-miR-6822-5p, hsa-miR-6733-3p, hsa-miR-26a-5p, hsa-miR-6086, hsa-miR-3678-3p, hsa-miR-6088, hsa-miR-5584-5p, hsa-miR-106a-5p, hsa-miR-663b, hsa-miR-6890-3p, hsa-miR-512-3p, hsa-miR-1268b, hsa-miR-4506

microRNA set: pyrimidine nucleotide import into mitochondrion (GO:1990519)
